Gene set: CS-2947B (CDKN1A)
Species: Homo sapiens
Database: Harmonizome dataset NURSA Protein Complexes
Set type: protein complex
Association: protein-protein complex associations by identification of protein in complex recovered using IP-MS
Measurement: protein complex by immuno-precipitation followed by mass spectrometry

Genes (69):
- TARDBP (TAR DNA binding protein)
- HSP90AA1 (heat shock protein 90 alpha family class A member 1)
- HNRNPU (heterogeneous nuclear ribonucleoprotein U)
- UBC (ubiquitin C)
- MXRA5 (matrix remodeling associated 5)
- DDB1 (damage specific DNA binding protein 1)
- PCNA (proliferating cell nuclear antigen)
- RFC5 (replication factor C subunit 5)
- RFC3 (replication factor C subunit 3)
- MATR3 (matrin 3)
- LYZ (lysozyme)
- CCNA2 (cyclin A2)
- FLNA (filamin A)
- PDXDC1 (pyridoxal dependent decarboxylase domain containing 1)
- CDKN1A (cyclin dependent kinase inhibitor 1A)
- SNRPA1 (small nuclear ribonucleoprotein polypeptide A')
- HSPA1A (heat shock protein family A (Hsp70) member 1A)
- POLDIP3 (DNA polymerase delta interacting protein 3)
- DDX39A (DExD-box helicase 39A)
- FHL3 (four and a half LIM domains 3)
- TUBA1C (tubulin alpha 1c)
- GTF2I (general transcription factor IIi)
- UBQLN1 (ubiquilin 1)
- SMARCC1 (SWI/SNF related BAF chromatin remodeling complex subunit C1)
- EEF1A1 (eukaryotic translation elongation factor 1 alpha 1)
- WDR62 (WD repeat domain 62)
- TUBB (tubulin beta class I)
- PARP1 (poly(ADP-ribose) polymerase 1)
- MYH9 (myosin heavy chain 9)
- PHGDH (phosphoglycerate dehydrogenase)
- PTBP3 (polypyrimidine tract binding protein 3)
- PKP3 (plakophilin 3)
- RPS6KA4 (ribosomal protein S6 kinase A4)
- CCND3 (cyclin D3)
- TNFRSF1B (TNF receptor superfamily member 1B)
- HDAC1 (histone deacetylase 1)
- HK2 (hexokinase 2)
- HSPA5 (heat shock protein family A (Hsp70) member 5)
- S100A7 (S100 calcium binding protein A7)
- CDK2 (cyclin dependent kinase 2)
- PRUNE2 (prune homolog 2 with BCH domain)
- SF3A1 (splicing factor 3a subunit 1)
- TRIM28 (tripartite motif containing 28)
- AP1B1 (adaptor related protein complex 1 subunit beta 1)
- PUF60 (poly(U) binding splicing factor 60)
- RPLP2 (ribosomal protein lateral stalk subunit P2)
- METTL3 (methyltransferase 3, N6-adenosine-methyltransferase complex catalytic subunit)
- RFC2 (replication factor C subunit 2)
- CTBP1 (C-terminal binding protein 1)
- NUMA1 (nuclear mitotic apparatus protein 1)
- CEP170 (centrosomal protein 170)
- DSP (desmoplakin)
- LMNA (lamin A/C)
- IQGAP1 (IQ motif containing GTPase activating protein 1)
- HSP90AB1 (heat shock protein 90 alpha family class B member 1)
- DSG1 (desmoglein 1)
- MROH8 (maestro heat like repeat family member 8)
- RPL11 (ribosomal protein L11)
- TNPO2 (transportin 2)
- TOP2B (DNA topoisomerase II beta)
- HSPA1L (heat shock protein family A (Hsp70) member 1 like)
- ANK2 (ankyrin 2)
- PARD3 (par-3 family cell polarity regulator)
- NDRG1 (N-myc downstream regulated 1)
- CCNB1 (cyclin B1)
- MAD1L1 (mitotic arrest deficient 1 like 1)
- PCBP1 (poly(rC) binding protein 1)
- TOP2A (DNA topoisomerase II alpha)
- HSPA8 (heat shock protein family A (Hsp70) member 8)
